Molossus ater: curated Gene Ontology annotations
Source: UniProt-GOA
Evidence codes: ISS sequence or structural similarity

NADH dehydrogenase (ubiquinone) activity (molecular function, GO:0008137)
- MT-ND2 (NADH-ubiquinone oxidoreductase chain 2): enables, ISS

mitochondrial inner membrane (cellular component, GO:0005743)
- MT-ND2: located in, ISS

mitochondrial electron transport, NADH to ubiquinone (biological process, GO:0006120)
- MT-ND2: involved in, ISS

mitochondrial respiratory chain complex I assembly (biological process, GO:0032981)
- MT-ND2: involved in, ISS
